DNAJC2 21179169 ChIP-ChIP NT2 Human
Homo sapiens, Enrichr library ChEA 2022

Study: PMID:21179169
Set type: target genes near binding peaks of a transcription factor in ChIP experiments
Resource: https://maayanlab.cloud/chea3/

Genes (758):
ABCC8 ABLIM1 ABTB2 ACE ACP2 ACSF3 ACTG1 ACYP1 ADAM15 ADAMTS10 AGBL1 AHNAK AKAP8L AKR1A1 ALG8 ALKBH3 ALKBH5 ALX4 AMH AMPD2 AMPD3 ANKRD34A ANPEP APBA1 APOL1
ARFIP1 ARHGAP8 ARK2C ARL6IP4 ARMC8 ARPC3 ARPC4 ARRB1 ARRDC1 ASB11 ASPH ASPHD2 ATG7 ATP13A2 ATP1A3 ATP1B3 ATP2B3 ATP6V0B ATP8A1 ATP8B2 ATRN ATXN2L AXIN2 B3GAT1 BAIAP2L1
BARX2 BATF BCAN BCL2L12 BCL6 BCL6B BEGAIN BEST2 BIRC3 BIVM BLCAP BMP1 BNIP1 BOC BOLL BRD4 BRMS1 BSN BTK CA10 CACNG7 CAMKV CBFA2T3 CCDC102A CCDC107
CCL14 CCL17 CCL5 CCL7 CCND1 CD248 CD300LF CD4 CD47 CD6 CD82 CD83 CDK2AP1 CDK4 CDKAL1 CDKN2D CDRT4 CDSN CDYL2 CELSR3 CENPM CEP152 CFTR CGGBP1 CHERP
CHODL CHRM1 CIB2 CIB4 CIC CLCNKA CLK2 CLSTN3 CNOT3 CNR2 CNTN1 CNTNAP2 COL25A1 COL7A1 COPZ2 CORT CRABP2 CREB5 CRHR2 CRLF1 CRMP1 CRYBA1 CSF2RB CSF3 CSNK1D
CSNK1G1 CST11 CST2 CTDSP2 CTDSPL CTR9 CUEDC1 CXCL14 CXCL3 CYB561 CYFIP1 CYGB CYP26B1 CYP46A1 CYP7B1 CYP8B1 DAGLA DEFA6 DEFB123 DES DGKZ DHRS13 DHRS3 DKK4 DLG3
DLGAP1 DLX4 DMC1 DMD DNAJC1 DNAJC5B DNTT DOC2A DOK6 DPYS DRC4 DUOXA2 DUS1L DUSP10 DUSP14 DYRK2 DZIP1L E4F1 ECHS1 EDC4 EDIL3 EEF1A2 EGR2 EGR4 ELAVL4
ELF4 EMD EN1 ENO2 ENOX2 EPB41L1 EPHA1 EPN1 ERF ERICH1 ETF1 EVC2 EXOC4 F7 FADS1 FAM151A FANCG FAP FBXL12 FBXO27 FBXO31 FBXO44 FCGBP FCHO1 FCHSD2
FCN1 FGF19 FGF9 FGFR4 FHDC1 FJX1 FKBP10 FLI1 FOS FOXF1 FOXK2 FOXL2 FRMD3 FSCN2 FTL FUZ FZR1 GABRB2 GADD45GIP1 GAP43 GAS6 GATA2 GDF5 GFRA1 GFRA3
GGN GHDC GIT1 GK5 GLCCI1 GLIPR1 GLT8D2 GNAS GNB1 GNB2 GOLGA7 GOT2 GPAM GPR162 GPR173 GPR6 GPR68 GPR82 GPR85 GPRC5C GPRIN1 GPS1 GPSM1 GPT2 GPX7
GRAMD1A GRAMD4 GRHL2 GRIA4 GRIK5 GRIN2B GRIPAP1 GRM4 GSPT1 GTF2E2 GUCA1C HAMP HBB HCN2 HDAC6 HINT3 HIPK4 HNF4A HOOK2 HOXA1 HOXA3 HOXC9 HOXD8 HOXD9 HPCAL1
HS3ST5 HSD17B4 ICAM3 IFT88 IGF2BP2 IGFBP5 IKZF3 IL32 INA INF2 INHBC INSIG2 IPO13 IQSEC1 IRF7 IRF9 IRX3 IRX4 ISL2 ISLR ITGB8 ITPK1 JARID2 JDP2 JTB
JUN JUP KANK2 KANK3 KCNF1 KCNIP3 KCNIP4 KCNJ11 KCNJ12 KCNJ4 KCNJ5 KCNK13 KCNK2 KCNN3 KCNN4 KCNS1 KDELR1 KIAA0232 KIAA0513 KIAA0753 KIF2B KIFC3 KLC3 KLF3 KLF9
KLK10 KLK6 KNG1 KRT18 KRT28 KRT81 KRTAP4-4 LAMA3 LAS1L LCN9 LCP1 LDB3 LDLRAD2 LDLRAD3 LGALS1 LHX4 LHX6 LIG1 LMNB1 LRFN2 LRFN5 LRG1 LRRFIP1 LSS LTA
LYPD3 LZTS2 MAB21L1 MACROD1 MAFA MAFB MAFK MAG MAGEF1 MAGEH1 MAGI2 MALT1 MAP2K7 MAP3K3 MAP3K5 MAPK15 MAPT MAS1L MBNL1 MCTP2 MECP2 MED12L MED31 MEGF10 MEI1
MEIS2 MFAP2 MFAP5 MGAM MIA MITF MKNK2 MLXIP MMP11 MRC2 MRPS17 MRPS35 MSLN MTTP MXI1 MYC MYF6 MYOD1 MYT1L NCAN NDE1 NDEL1 NDRG1 NDRG4 NDUFV1
NEGR1 NFATC3 NFATC4 NFYC NHLH1 NHSL2 NINJ1 NKX6-3 NLRP1 NOS1 NOXO1 NPFF NPHS1 NPR1 NPY2R NQO1 NR1D1 NR1H4 NR2C2AP NRN1 NRTN NRXN2 NSUN2 NT5DC2 NTF3
NTN1 NTRK2 NTS NUP107 NUP62 NXN NXPH1 NXPH4 OAF OCA2 OLFM2 OPN4 OR10H3 OR2A14 OR4K14 OR52D1 OR52E8 OR5I1 OR7A17 OR7G1 OSR1 P2RY10 P2RY2 P2RY8 PAF1
PAIP2 PAK1IP1 PAK3 PANK1 PAQR7 PAX1 PAX5 PCDH1 PCDH11Y PCDHB12 PCMTD2 PCNA PCNP PCSK2 PDCD6 PDE8A PEPD PGM2L1 PHF20 PHF21B PHF8 PHLDB1 PHYHIPL PI4KB PIK3C3
PIP PIP5K1B PIP5KL1 PIPOX PKP3 PLA2G2A PLA2G4D PLA2G4E PLA2G4F PLAC9 PLCG2 PLEK2 PLEKHA7 PLEKHG2 PLOD2 PNLIPRP2 PNMA1 PNMA5 PNO1 PNPLA2 PODXL2 POLI POLL PON2 PON3
POU4F3 POU5F1 PPCDC PPFIA3 PPL PPP1R14A PPP1R1B PPP1R9B PRDM12 PRICKLE3 PRKAG2 PRKD2 PRMT1 PRMT3 PRODH PRRT1 PRSS8 PSKH1 PTBP2 PTCHD1 PTGFR PTK7 PTPN21 PTPRN2 PTTG1
PXMP4 PYCARD PYGL QRFP RAB1B RAB35 RAB40AL RAB4B RAB9A RABGGTA RABL3 RALBP1 RAMP1 RAMP3 RARA RARB RARG RASA3 RASGRF1 RB1 RBL2 RBM10 RBM11 RBM15B RBMS3
RBMY1J RBX1 RCOR1 RCVRN REEP4 RELT REV3L RFX1 RFXANK RGL2 RGS1 RGS12 RGS3 RHBDD2 RHOBTB2 RHOT2 RHOXF1 RIF1 RIT2 RNASE1 RNASE6 RNF5 RNPC3 ROBO3 ROGDI
RORA RPA2 RPS6KA3 RRAGD RRP1 RYR1 SAAL1 SACK1D SAMD4A SAP30BP SCD SCYL2 SDC3 SDF2L1 SELE SEMA4F SERINC2 SERPINA12 SERPINB7 SIN3A SIRT2 SIRT4 SLC10A7 SLC11A1 SLC11A2
SLC12A5 SLC17A2 SLC1A4 SLC22A3 SLC35B1 SLC36A3 SLC4A1 SLC4A11 SLC6A12 SLC6A9 SLC7A11 SLC7A6 SLC8A3 SLC9A3 SLCO2B1 SLITRK4 SMARCA1 SMARCA2 SMARCE1 SMO SMPX SNAP25 SNAPC2 SNX2 SOCS3
SOCS6 SORBS3 SORCS3 SOX12 SOX18 SPAG7 SPIN3 SPOP SPRR2D SPRR2F SPTB SSTR5 ST8SIA2 STAC3 STAT1 STAT3 STAT5B STUB1 SUPT5H SYNGR2 SYT8 TACC1 TAF15 TANC1 TBKBP1
TBX10 TBX19 TBX21 TBX3 TBXA2R TCEAL6 TCF4 TCP10L TECTA TECTB TEKT1 TERF2 TFAP2B TFRC THEM4 THNSL2 THRA TIAM2 TIMP3 TKT TLE1 TLE3 TLR4 TM7SF2 TMCC2
TMEFF1 TMEM115 TMEM121 TMEM204 TMEM59L TMEM62 TMEM69 TMEM98 TNFAIP8 TNFRSF11B TNFRSF6B TNFSF13 TNK1 TNNI1 TOP2B TPI1 TRIB3 TRPV6 TSC22D3 TSPAN7 TSPYL2 TTPA TULP1 TXNDC5 TXNIP
TYRP1 UBASH3B UBE2E2 UBE2G2 UBE2I UBE2J2 UBE2Z UFM1 UGT2B7 UNKL USF2 USP26 USP50 UTF1 UTS2R UTY UVRAG VANGL1 VGF VLDLR VSIG2 VWCE WDR12 WDR26 WNT10A
WNT3 WNT3A XAGE5 XRN2 YPEL4 YWHAH ZBED4 ZC3H7A ZDHHC9 ZMIZ2 ZMYM3 ZNF10 ZNF197 ZNF248 ZNF260 ZNF263 ZNF264 ZNF326 ZNF391 ZNF407 ZNF415 ZNF471 ZNF497 ZNF529 ZNF532
ZNF546 ZNF606 ZNF652 ZNF664 ZNF71 ZNF749 ZNF827 ZNFX1
